Disease: pontocerebellar hypoplasia type 4
Species: Xenopus laevis
Database: Alliance of Genome Resources disease annotations
Description: A pontocerebellar hypoplasia that is characterized by progressive microcephaly, hypertonia, myoclonus, seizure and early lethality, has material basis in autosomal recessive inheritance of mutation in the TSEN54 gene.
Identifier: DOID:0060273
Synonyms: fatal infantile encephalopathy with olivopontocerebellar hypoplasia; olivopontocerebellar hypoplasia lethal type; PCH4; Young McKeever Squier syndrome
Parent terms: is a pontocerebellar hypoplasia
Evidence codes: IEA electronic annotation

Associated genes (1):
- tsen54.L (tRNA splicing endonuclease subunit 54 L homeolog): implicated via orthology, IEA based on TSEN54 (Hsa)
